keratinocyte differentiation (GO:0030216)
Rattus norvegicus, miEAA, GO Annotations indirect mature

microRNAs (5):
rno-miR-17-5p rno-miR-20a-5p rno-miR-34a-3p rno-miR-34a-5p rno-miR-499-5p
